glomerular capillary formation (GO:0072104)
Homo sapiens, miEAA, GO Annotations indirect mature

microRNAs (1):
- hsa-let-7i-5p
